pancreatic cancer cell
Homo sapiens, Harmonizome dataset TISSUES Text-mining Tissue Protein Expression Evidence Scores

Pancreatic cancer is a disease in which malignant (cancer) cells are found in the tissues of the pancreas. (BRENDA Tissue and Enzyme Source Ontology, BTO_0000584)

Set type: tissue
Association: protein-tissue associations from automated text-mining of biomedical literature
Measurement: association by text-mining

Genes (1395):
INS, NIT1, KRAS, NRAS, AKT1, HRAS, FOXM1, CASP3, SMAD4, BIRC5, CDH1, TNFSF10, CCND1, TP53, XIAP, EGFR, ZG16B, BCL2L1, STAT3, MUC4, BAX, GCG, GCK, MMP2, MMP9,
MTOR, GLI1, ASPSCR1, IL32, TGFB1, PARPBP, DYRK1B, CD44, VEGFA, MUC1, SLC2A2, CDKN1A, ANXA5, CCKBR, CASP8, PARP1, SST, MAP2K2, MSLN, SRC, JUN, IGF1R, PIM3, MET, DCK,
PTGS2, SHH, IL24, GAST, NFKBIA, ZEB1, TGFBR1, PROM1, HIF1A, IL1B, GPC1, CD24, CASP9, CDK2, CDH2, BCL2L11, CLDN4, HMX1, GLP1R, SMAD2, SSTR2, FFAR1, S100PBP, CEACAM6, LANCL2,
PTEN, PEX6, CCK, CDKN2A, ZBTB34, ZHX2, BTC, CCNB1, IGF1, CXCL12, HDAC9, PLAU, MARVELD3, RRM2, FN1, PPARG, CHEK1, TGFBR2, CDK4, CXCR4, ERBB2, S100P, ZBTB10, NLRP2, SLC29A1,
HSP90AA1, PDX1, DUSP6, IRS2, MMP7, DDIT3, RPS6KB1, NOTCH1, CLDN18, KPNA7, NUPR1, INSR, TNF, S100A4, EIF4EBP1, CCKAR, RAC1, EZH2, MST1, PRKD1, TERT, BECN1, RAC3, CDC37, NDRG1,
DNTT, CXCL8, FASLG, CDK6, TNFRSF6B, PCNA, SMO, IAPP, ABCC8, MAPK8, PSCA, ZBTB4, FGFR1, HNF1A, AURKA, SMAD7, ERBB3, UCP2, MIR21, THBS1, MUC16, OGFR, SLC2A1, BNIP3, RAD51,
CASP7, ARL2, SDF2L1, GIPC1, HMGA1, HK2, NME5, F2RL1, LSM1, NTS, ANXA2, NLRP11, NGF, IRS1, LOX, SOD2, NOP14, CDKN1B, SNAI1, HBEGF, CCN2, TKT, TGM2, SLC39A4, STAT1,
GSK3B, GPLD1, MARVELD2, JAK2, ST3GAL4, CDK1, PAX4, KCNJ11, COPS5, SEBOX, PCSK7, SLC28A1, MDM2, MAPK3, EIF2AK3, SEL1L, AREG, SFXN5, CD82, PTPN3, SCGN, PTCH1, EFEMP1, ING4, PCIF1,
ALOX5, DIABLO, CTNND1, CFLAR, RHBDF1, FGF2, CCN5, SP1, MLXIPL, VEGFC, TRIM29, PLA2G1B, H3-7, OSBPL5, H2AX, SMAD3, H3-3B, H3-3A, GRP, EIF3F, CHGA, FADD, ICA1, CSK, USP22,
SFXN3, RUNDC3B, CALM3, CALM2, CALM1, ETS1, HSPA4, PC, FGF1, RALB, SFXN2, AGR2, VMP1, ABCC5, PDK2, ABCG2, MIR96, YPEL1, CTSB, CREB1, IFNA1, PAF1, GPR161, IL6, SSTR1,
NEUROD1, AKT2, ST3GAL3, SIRT1, EPHA2, CDC25C, ADAM9, MAPK1, BLOC1S5, BIRC2, PTN, KIF20A, NRP1, VEGFB, ZNF415, EPCAM, GPR119, CAV1, UPRT, BCL2, PTPA, CSMD2, TGFB2, SPINK1, TSPO,
HNF4A, LGALS3, DUOXA2, MAPK8IP1, MIR212, FGFR2, PCSK2, HK1, LDOC1, TCF19, HPSE, MAP3K5, HS3ST3B1, KLF10, TJP2, HHIP, EPN3, PLG, DIRAS3, RELA, MEN1, MMP1, MIR17, FGF5, PPFIBP1,
B3GNT6, MIR10B, IL1A, GDNF, SPHK1, ANKRD37, PWP1, STX1A, PRKD2, ADAM8, ALOX12, PPM1H, PTPMT1, MAP3K7, GAL, TXN, FURIN, SULF1, CLDN7, FOXO1, CDC25A, TRPM3, KLF4, PTPRN, CANX,
TRIM31, MUC17, GPX1, SLC39A6, MAP4, GPX5, RPS6, CACYBP, TXNDC5, GPX4, KLK7, ARHGEF4, TMPRSS9, ATF4, LCN2, PYY, RBMS1, PSMB2, ADCY2, ELAVL1, ATG12, EGR1, SIAH1, NANOG, ITGB4,
ETS2, KLF11, AURKB, TIMP2, RRM1, MAFA, LGALS4, HLA-A, SFXN1, GJA4, DNMT3B, IER3, ITGB8, PTHLH, MIRLET7B, WEE1, KRT23, TNFRSF10B, ITGB1, USP11, RTN1, INSM1, ITGB6, NR0B2, SMARCC1,
LRATD2, MUC13, TNFRSF10A, TMEM204, CDA, HDAC1, ACTR1A, LEPR, PTPN11, VAMP5, CLDN1, HTATIP2, ATM, RELB, S100A6, ACTR1B, OCLN, DECR1, MED29, RB1, SMARCD2, GP2, ITGB7, ERBB4, CCND3,
CAT, ITGAV, PLK1, RPL39, SFN, ITGB3, MAPT, CARD17P, DNMT1, LEP, NPTX2, PSMD11, MIR146A, HDAC2, KREMEN2, MAP4K1, HNF1B, ARPC1A, PTPN12, TP53INP1, MUC5B, BTBD10, MAP1LC3B, FLT1, HBA1,
BSG, MIR10A, PRKN, SLC1A7, GADD45A, TJP1, GCNT3, PPY, SELE, TNK1, ARTN, SCAMP2, MRC2, PAX6, MIR95, HBA2, IGHV3-30, ATIC, CMTM5, CDC20, PAK5, PKM, XPA, MDK, TYMS,
TFIP11, PIK3C2G, BCAR1, G3BP1, KCNA7, MAP2K3, PAK4, SPARC, AIFM1, CERS6, SMAD6, LANCL1, TFPI2, CIITA, MICB, GDF15, CREBZF, MT1E, CIB2, RPS6KA1, PALLD, KDR, CBX4, STARD7, ERI1,
TOM1L1, MBD1, PPARA, PNLIPRP1, CCNG2, RET, CELA3A, ABCC4, DYM, SOCS3, MVD, ATF6, DUOX2, DKK3, EEF2K, KCNA10, WSB1, CCND2, MIR211, THOC1, TLR4, GADD45GIP1, AGER, ICAM1, ASAP2,
TPX2, MIR192, FOSL1, NR4A1, LUM, BCL2L10, TRPM2, IQGAP1, MYC, TGFB3, CDC123, TF, MDFI, GATA6, EDEM1, FBXW8, CA2, COL4A2, COL18A1, MAF, GK, LGALS1, ASNS, ING5, SLC30A7,
ISL1, OGT, SKP2, F3, PRL, ALKBH3, NOX4, MAP2, NGFR, IRF1, RALA, CHMP1A, PSMA5, CDT1, PAK1, DPYD, MNX1, C19orf33, AK6, MMP14, CPB1, ENY2, DNAJA1, A4GNT, DDX39A,
E2F8, NKRF, FOXA2, TXNIP, ZEB2, SERTAD1, PKD1P6, PFDN5, FOS, CCL25, ADAM15, OXCT1, RNASEH2A, NANS, NQO1, CTNNB1, MECOM, PSMA3, FUT6, MT1A, IFNB1, S100A2, BTF3, ILK, RPN2,
CASP4, MSX2, MKNK2, BMI1, MREG, CCR4, ANP32A, ATG5, MPZL2, PKLR, LDHA, SOCS1, ZNF462, CFTR, BRCA2, SSTR5, PRSS1, SSR2, KCNT2, CLCA2, CLCA4, KCNT1, MAL2, ABCC3, GIT2,
CLCA1, WNT7B, FUT3, L1CAM, OLFM4, MUC2, CCT2, MRPS7, REG4, REG3A, RREB1, GRPR, KCNH5, KCNH2, NEUROG3, SEC61A1, FAM3B, PTPN13, RPLP2, ODC1, SLC29A2, TNFRSF10C, NDUFA5, VIP, BUB1,
VANGL1, BRCA1, CEP104, PSMA4, NEK9, SLC26A2, NMBR, JDP2, GIPC2, TMSB10, PTF1A, FANCG, MIR100, HYAL3, COL14A1, KCNN4, LIG1, RAD51C, TYMP, PPP1R15A, WNT8A, RAP1B, NLRP9, FANCC, TMPRSS15,
RPL23A, TRAP1, P2RY2, HDAC3, S100A8, SOS1, GJD2, SLC26A3, CA4, MMP21, LZIC, KRT8, INSIG2, PMAIP1, SLC26A5, SON, FBXW7, SLC5A5, CBX7, NKD2, BRS3, ANO1, GLI2, MGMT, SNED1,
P2RY6, BOP1, KLF16, EFNA3, SYCN, AKT3, NEK6, TNS4, CDX2, CEL, IL6ST, LTB4R, ERN1, WNT2B, CTRC, EEF1D, CDH3, EML1, PDIA6, SSTR4, PHLDA3, SLC26A6, QSOX1, MYO7A, KRT18,
FBXW11, CREM, RNASE1, BGN, WNT8B, ZCCHC7, RNF8, DCLK1, PFKFB3, YAP1, GGT2P, CCNE1, MIR148B, MIRLET7C, GIPC3, FRAT2, RAB3D, ACVR1, XRCC3, NAA10, MIR107, FUT7, FANCD2, ROBO1, MED19,
P2RY11, PPAN-P2RY11, SCAMP1, C1GALT1C1, NUAK1, RASSF2, PTK7, ATXN10, RAB3B, TFF2, MIR210, GPRC5A, PFKFB2, ADGRG1, CLK2, NOCT, MAPKAPK2, SELENOI, WNT6, PRKDC, SCTR, ABCB1, TOP1, RBMS3, XRCC6,
EPS8, RAB3C, SLC25A25, SLC25A24, MIR185, MTA1, VANGL2, KCMF1, TUSC3, GHRH, PCSK9, SSTR3, PSMA1, CD74, RAD50, PRIMA1, PSMC6, CA9, MEGF6, LINS1, CXCR2, C19orf48P, SKI, SMUG1, BBC3,
ADCYAP1, TFAP2A, CAVIN2, WFS1, OSR2, FRAT1, ZC3H11A, SEMA4D, TAC1, ANXA8, TACR1, SLC28A2, PLCZ1, PPP2R2A, TAB1, ABCA12, HOXA3, ZNF197, NEK8, ZKSCAN1, RNF13, WNT10A, UIMC1, BHLHA15, CCN6,
BMP8B, RAD17, WNT7A, ZNF35, PDIA5, FAP, CHPF, EZR, GCKR, IFNAR2, ANP32CP, NDST1, SLC6A1, ATF2, HAVCR1, CTNNAL1, TWIST1, DSG2, SCG5, ZNF23, GADD45B, ATR, BRSK2, NTSR2, EVPL,
CABP5, NMB, PDCD4, ABCC1, BID, SNIP1, DPEP3, PDE6C, SYT3, CDC25B, MIR27B, FUT1, NLE1, RPS13, ATOH1, DPEP2, RGS11, ADRM1, HOXB7, BHLHE40, FBLN2, REM2, REV1, MUC6, RPL26,
CCNB2, TP53AIP1, BUB1B, SEPTIN4, KCNK5, PNLIP, ZNF224, HES5, CCN4, SFRP4, RPL30, PTTG1, RPS6KA2, XRCC2, NDUFC2, PPIA, ARID1B, CCNE2, CYTIP, SYT7, GCNT1, H4C3, H4C2, H4C1, H4C6,
H4C5, H4C4, H4C12, H4C11, H4C9, H4C8, H4C15, H4C14, H4C13, STX1B, H4C16, LAMP2, CTAGE1, MIR22, PRDX1, SUFU, TUBB, TRPM8, MFN1, S100A10, JAM3, GJB2, ABCC13, PRP4K, SMURF1,
SERPINE1, TLK1, TCF3, DMBT1, DBP, GPD2, HNRNPA2B1, RGCC, PPP2R1A, WNT2, EXO1, MVP, PRSS8, KIF11, KCNK18, NPRL3, SPHK2, SIM2, KSR1, MAZ, LRP6, RXRA, LHX2, MALT1, COL6A3,
WNT9B, STK4, ACVR2A, CDC42, ANXA4, BEND4, TEP1, NKD1, ARHGDIB, PDGFRB, DGUOK, CNOT2, ESPL1, ACVR1B, MAP4K5, CCAR1, CDH4, FUT2, CD226, RECK, CCNA2, LCP1, KCNK10, SALL3, MMP24,
PTAFR, TPT1, IDH3B, USP9X, ZNF146, LIN28B, MAFB, FAM3C, UCK2, BAG4, C3orf52, RUNX3, TMPRSS4, CCNG1, WNT3A, STK11, RABIF, MST1R, GIPR, SIM1, STMN1, PRDM15, VDAC1, TM4SF1, MMP10,
ACKR5, RAB2A, IL22, AQP8, EGR3, WNT10B, E2F3, TCF7L2, CDCP1, RAD52, FUT5, NID1, ETV4, CA3, LRAT, TENT4A, STXBP1, MMP26, CTH, ABCC2, ATP6V0A1, NT5E, TGM1, NCR1, BMP4,
BNIP3L, PLEC, ECT2, PLP1, FZD5, TAGLN, PDIA3, ACE2, MIR183, GNE, ZC3H7A, MAPK11, GJC1, RAB3A, PXN, KCNK9, BMP2, HNRNPK, STX4, NES, GGT1, ERG28, NKX2-2, WNT5B, PIM2,
CASR, PSMD4, SOX18, CALB2, HSPA5, AHCYL2, MC2R, ARNT, HNRNPH1, TRPV1, GDI1, TCEA3, C4A, IL17C, NR3C1, BOC, CHCHD3, RBM4, MYLK2, RPN1, CSH1, GIP, AHCYL1, IL13RA2, ESAM,
CSH2, SLC19A3, EEF1B2, KCNA4, SNAP23, ITPR2, MIR221, PDIA2, RALBP1, CHGB, KLRK1, GHRL, DUSP12, NOX1, CAMK1D, DUSP1, KCNC3, PSMB1, CHD4, RIOK3, PRKD3, PLK4, CPE, FERMT1, TFF3,
RPL38, RAB13, FADS1, KCNMA1, SLC30A2, MLYCD, G0S2, AHCY, CAPG, PTK2B, SELENOS, MMP3, LMAN1, ACLY, CDX1, CLOCK, TRH, BEST1, RGS19, B3GALNT1, RPS19, SUMO4, IL33, FGF7, BBOX1,
SLC19A2, SDF4, COX5A, ACVRL1, CISH, NOS2, BBS2, FZD3, CLPS, RORC, ENSA, EBI3, SORBS2, IGFBP2, PLA2G6, GCGR, SMG1, TSPAN1, GDI2, RGS3, PDIA4, PPOX, HS6ST2, PROK1, RHOBTB2,
EXOC2, ALB, PFKFB4, SLC10A3, GPR3, NEO1, DUSP8, KIF2C, ZSCAN1, BIRC3, ZFP36L1, EHMT2, GPR39, SPINT1, PSMB5, CDKAL1, MARK2, EDNRB, RCAN2, CHRM4, ARF5, GZMB, S100G, APLP2, INTU,
HGF, SLC30A5, CLNS1A, PGPEP1, PFKP, PIAS4, WNT11, SMARCA4, DNAJB1, FUBP1, FOXQ1, ARHGEF2, SRPX, KLK10, SLC4A4, TPRG1L, MX1, GSPT2, WNT3, CD164, FLT3, OAZ1, MMEL1, QRSL1, AMY2A,
CIRBP, MPST, FRZB, TBX2, EPHB2, DPP4, MIR190A, PDZD2, SLC2A6, SMAD9, IL2RG, SESN1, CSF1, F2R, CRTC2, FKBP8, BMP10, FOXH1, E2F1, RGS4, WASF3, POT1, PFKL, RHOXF2, XBP1,
RNASEH1, EIF4E, P2RX4, RIOX2, COL6A1, SLC1A5, MGAT5, TRPC6, XPO1, ESRP1, YY1, PTPRD, MCL1, GLB1, ARHGEF10, HIC1, RPS16, DYRK1A, SDC2, SLC5A8, MIR222, MZF1, HTN3, SCGB1D1, SYP,
ALDH1A1, PPIF, SMPD2, MCM7, BRD4, PTPRJ, GART, TNFSF13, MIR31, ST6GAL1, DPYSL3, RPE65, PDE1C, PIAS1, SLC46A1, SOX17, PIM1, VDAC2, NTSR1, THBS2, DNMT3A, LIFR, RBPJ, ACVR1C, PPP4C,
QPCT, PRKCA, IFITM1, DLST, KCNC2, CAMK2B, NDRG2, CPS1, FZD8, PI3, P2RX1, GLI3, AHR, ARHGEF1, CLDN3, NNMT, PRF1, HAP1, PFKFB1, AURKAIP1, SPOCK3, PLA2G4A, NUMB, EIF2B5, FZD10,
SENP1, FRK, MTR, WNT5A, RCC1, ARHGAP35, AXL, THEM4, COX5B, ELOVL4, VASH1, LIG3, UNC13A, RRM2B, P2RX2, CNTF, HTT, HSP90B1, HIVEP3, MCRIP2, PTPN6, USP5, TNFRSF11B, TPI1, PKD1,
NKX2-8, FXYD5, RPLP0, TPM4, CASP2, SULT2A1, MBOAT2, CNTNAP2, DNAH8, TRPC5, HYOU1, CTRB2, PRDM2, SLC15A1, SFRP1, BCL10, ENPP2, TUBB2A, ANGPT2, MIR214, LGALS3BP, ADH1A, B4GALT6, JAZF1, ATP2B3,
BMAL1, PDS5B, RAB1A, DMKN, PTK6, DKK2, CDSN, PIGR, GNS, IRAK3, DKK1, MDH2, CTRB1, HSPD1, SESN2, RPL29, G6PC1, TFG, NDUFA13, PCCA, TEK, SLC2A9, DGAT2, MNT, UNC13B,
JAK1, USF1, MDH1, DPEP1, RIPK1, AACS, IL1R1, FLT4, TIMP1, SCG2, SOCS2, BHLHE41, PIDD1, S100A9, MYBL2, VEGFD, KL, PDCL2, GNA15, CENPE, ADA, PPIB, ARHGAP1, BMPR2, GH2,
KAT5, PYCARD, RPL32, BCL2A1, BORA, NELL2, PSAP, GNA11, APEH, PBX2, NFIB, EREG, ADORA3, CLN3, KIF23, EGR4, XAF1, FZD6, GRB2, PAFAH1B1
